Organism: Homo sapiens
Source: DoRothEA, low-confidence levels D and E
Confidence scale: A (highest, curated) to E (lowest, predicted from motifs or co-expression)

Confidence D, negative mode of regulation (3):
- CDKN1B (cyclin dependent kinase inhibitor 1B)
- THBS2 (thrombospondin 2)
- DAPK1 (death associated protein kinase 1)

Confidence D, positive mode of regulation (144):
ABHD11, AC006076.1, AC007394.3, AC009500.2, AC011513.4, AC022173.2, AC062020.2, AC067969.2, AC104698.2, ADORA2B, APMAP, ARHGAP26, ARHGEF38, ARID1B, ASPH, ATP6V1D, AUTS2, BAALC, BMI1P1, BNC1, C10orf105, C12orf42, CACNG1, CASZ1, CCDC85C,
CCND1, CHD1-DT, CNTNAP2, COL12A1, COPZ2, CTBS, CTD, DCAF11, DEPP1, EEF2K, EGFR, EIF2A, EPS15L1, ETV1, EXT1, FGF13, FGF2, FOXJ2, FRMPD3, GLI3, GNG4, GPR84, GREB1, H3-5, HMGN2P38,
IKZF3, ING3, ITGB1BP1, KB, KCNIP3, KMT2E, KRT15, LINC00458, LINC00677, LINC00992, LINC01526, LINC01645, LINC01667, LINC02145, LINC02579, LINC02860, LRMDA, MAL2, MAML3, MAP1LC3B, MAP2, MBNL1, MCAT, MEGF11, METAZOA_SRP.58,
MID1, MIPOL1, MIR181A1HG, MIR3174, MIR4756, MIR606, MMP2, MMS19, MYL11, MYO1B, NAV2, NUDT6, NUP93, OC90, OTX1, PAH, PBX1, PDGFA, PHF14, PLD1, PMEPA1, PPFIBP2, PPP2R5C, PPP5C, PRKAG2,
PRPF31, PRR13, RBM5, RERE, RHO, RHOF, RN7SL499P, RNA5SP136, RNA5SP205, RNU12, RNU4ATAC8P, RNU6-1, RNU6ATAC20P, RP1, RPL21P93, RPL26P9, RPL31P20, RPS6P4, SARS2, SCGB1D2, SH2D3C, SHANK2, SHISAL1, SIL1, SLC22A23,
SNORA11B, SNORA25, SNORD42.1, SREBF2-AS1, SUSD3, TANK, TPD52L1, TPK1, TTC1, UBXN10, UVRAG, VEGFA, VEZF1, VMP1, WNT5A, ZNF395, ZNF587P1, ZNF837, ZPLD1

Transcription factor: HOXB7 (homeobox B7)
